Gene list: Juvenile myelomonocytic leukemia
Species: Homo sapiens
Database: Enrichr library Rare Diseases GeneRIF ARCHS4 Predictions
Set type: genes associated with a disease
Resource: https://www.ncbi.nlm.nih.gov/gene/about-generif

Genes (200):
ABCA7, ACIN1, ACTR2, ADAM8, ADAR, ADCY7, ADGRE2, ADGRE5, AKAP13, AKNA, ALOX5, AOAH, AP5B1, APBB1IP, APOBR, ARAP1, ARHGAP25, ARHGAP27, ARHGAP30, ARHGAP4, ARHGAP45, ARHGAP9, ARHGEF1, ARHGEF2, ARRB2,
ATG16L2, ATP11B, ATP2A3, BACH1, BAZ2A, C11orf21, CBL, CCDC88B, CDC42SE1, CFP, CHST11, CHST15, CORO1A, CSF2RB, CSK, CTSS, CYTH1, CYTH4, DDX17, DENND3, DENND4B, DENND5A, DIAPH1, DNM2, DOCK11,
DOCK2, DOCK8, DOK3, EFHD2, EHBP1L1, ELF4, ELL, EML3, EP300, ETS1, EVI2B, FBRS, FGR, FMNL1, FPR1, FPR2, GMIP, GNAI2, GPSM3, GRK2, GRK6, HCK, HCLS1, HLA-B, HLA-E,
IGF2R, IKZF1, IL17RA, IRAK3, ISY1-RAB43, ITGAX, KDM2A, KDM3B, KDM5C, KDM6B, KDM7A, KHNYN, KLF13, LAPTM5, LCP1, LILRB3, LRCH4, LYN, MAP3K3, MARF1, MBNL1, MCL1, MED13L, MSN, MXD1,
MYH9, MYO1F, MYO1G, MYO9B, NADK, NAMPT, NBEAL2, NCF1B, NCF2, NCKAP1L, NFAM1, NIBAN1, NIN, NLRC5, NOD2, NOTCH2, OGFRL1, P2RY13, PACS1, PBX2, PCNX1, PICALM, PIK3CD, PIK3CG, PIK3R5,
PLCB2, PPP1R18, PPP6R1, PPTC7, PREX1, PRMT2IP, PTPN6, PTPRC, PTPRJ, R3HDM4, RAB35, RAPGEF1, RASA3, RASGRP2, RASSF2, RASSF5, RELT, RIN3, RIPOR2, RNF149, RNF169, RNF213, RP11-488L18.4, RPS6KA1, SBNO2,
SF1, SH3BP1, SLC12A6, SLC6A6, SMAP2, SMCHD1, SMCR8, SMG1, SORL1, SP1, SPI1, SRRM2, SSH2, STAT5B, STAT6, STK4, STK40, SUN2, SUPT6H, TAGAP, TBC1D2B, TEP1, TGFB1, THEMIS2, TLN1,
TLR1, TLR2, TLR4, TLR6, TLR8, TNFRSF10C, TRANK1, TRAPPC10, TRAPPC14, TREML2, TRIM25, TRIP12, TYK2, UBR4, UNC13D, USP24, VASP, VNN2, VSIR, WAS, WDR26, WIPF1, XPO6, ZDHHC18, ZNF592
